Relations of Homo sapiens PATL1 in MSigDB transcription factor motif sets, through Pathway Commons

PATL1 has its expression controlled by ALX1; CUX1; ETS2; ETV4; FOXA1; FOXA2; FOXM1; GFI1; MAZ; NF1; NR3C1; PITX2; POU3F2; REPIN1; SOX9; SPZ1; SREBF1; SRF; STAT5A; STAT6; TCF3; TFCP2; TRAF4; UBP1; VDR.
PATL1 has its expression controlled by ZEB1; ZIC2.